Curated Gene Ontology annotations of one organism
Evidence codes: EXP inferred from experiment; IDA direct assay; IGI genetic interaction; IMP mutant phenotype; IPI physical interaction; ISS sequence or structural similarity

(2E,6E)-farnesyl diphosphate synthase activity (molecular function, GO:0004337)
- CC_2069 (Geranyltranstransferase): enables, IDA PMID:23493556

2-dehydropantoate 2-reductase activity (molecular function, GO:0008677)
- CC_0261 (2-dehydropantoate 2-reductase): enables, ISS

4 iron, 4 sulfur cluster binding (molecular function, GO:0051539)
- thiC (Phosphomethylpyrimidine synthase): enables, IDA PMID:25813242

D-xylose 1-dehydrogenase (NAD+) activity (molecular function, GO:0047838)
- xylB (D-xylose 1-dehydrogenase): enables, EXP PMID:25073011; enables, EXP PMID:22709678

DNA-binding transcription activator activity (molecular function, GO:0001216)
- ctrA (Cell cycle transcriptional regulator CtrA): enables, IPI with RefSeq:NC_011916.1 PMID:10880436; enables, IPI with RefSeq:NC_011916.1 PMID:9555902

DNA-binding transcription repressor activity (molecular function, GO:0001217)
- CC_1297 (SIS domain protein): enables, IMP PMID:19096521
- ctrA: enables, IPI with RefSeq:NC_011916.1 PMID:9512521
- xylR (HTH lacI-type domain-containing protein): enables, IMP PMID:17933895

GDP-perosamine synthase activity (molecular function, GO:0102933)
- per (GDP-perosamine synthase): enables, EXP PMID:18247575; enables, EXP PMID:18795799

L-aspartate oxidase activity (molecular function, GO:0008734)
- nadB (L-aspartate oxidase): enables, ISS

L-tryptophan 2,3-dioxygenase activity (molecular function, GO:0004833)
- kynA (Tryptophan 2,3-dioxygenase): enables, ISS

UDP-2,3-diacylglucosamine hydrolase activity (molecular function, GO:0008758)
- lpxI (UDP-2,3-diacylglucosamine pyrophosphatase LpxI): enables, IDA PMID:20608695

beta-alanine:pyruvate transaminase activity (molecular function, GO:0016223)
- aptA (Omega-aminotransferase): enables, EXP PMID:18239415

gluconate dehydratase activity (molecular function, GO:0047929)
- xylD (D-xylonate dehydratase): enables, EXP PMID:27102126

heme binding (molecular function, GO:0020037)
- kynA: enables, ISS

homoserine O-acetyltransferase activity (molecular function, GO:0004414)
- metXA (Homoserine O-acetyltransferase): enables, EXP PMID:28581482

identical protein binding (molecular function, GO:0042802)
- CC_3470 (Histidine phosphotransferase ChpT C-terminal domain-containing protein): enables, IPI with UniProtKB:Q9A2T6 PMID:23932593
- CC_2102 (Stringent starvation protein B): enables, IPI with UniProtKB:Q9A6J2 PMID:17937918
- pleD (Response regulator PleD): enables, IPI with UniProtKB:Q9A5I5 PMID:17697997; enables, IPI with UniProtKB:Q9A5I5 PMID:18455986
- CC_1319 (Uncharacterized protein): enables, IPI with UniProtKB:Q9A8N4 PMID:18805088; enables, IPI with UniProtKB:Q9A8N4 PMID:18805089

magnesium ion binding (molecular function, GO:0000287)
- CC_2812 (D-mannonate dehydratase CC2812): enables, IDA PMID:24697546
- CC_0532 (D-mannonate dehydratase CC0532): enables, IDA PMID:24697546

mannonate dehydratase activity (molecular function, GO:0008927)
- CC_2812: enables, IDA PMID:24697546
- CC_0532: enables, IDA PMID:24697546

monooxygenase activity (molecular function, GO:0004497)
- rutA (Pyrimidine monooxygenase RutA): enables, ISS

phosphomethylpyrimidine synthase activity (molecular function, GO:0070284)
- thiC: enables, IDA PMID:18953358

phosphorelay sensor kinase activity (molecular function, GO:0000155)
- divJ (Histidine protein kinase DivJ): enables, IDA PMID:16176121
- CC_0530 (histidine kinase): enables, IDA PMID:16176121
- CC_1181 (histidine kinase): enables, IDA PMID:16176121
- pleC (Non-motile and phage-resistance protein): enables, IDA PMID:16176121

protein binding (molecular function, GO:0005515)
- parE1 (Toxin ParE1): enables, IPI with UniProtKB:P58091 PMID:20143871
- divJ: enables, IPI with UniProtKB:Q45976 PMID:16176121; enables, IPI with UniProtKB:Q9A5I5 PMID:16176121; enables, IPI with UniProtKB:Q45976 PMID:18455986
- CC_3022 (Polymer-forming cytoskeletal protein): enables, IPI with UniProtKB:Q9A753 PMID:19959992
- CC_1873 (Uncharacterized protein): enables, IPI with UniProtKB:Q9A421 PMID:19959992
- clpX (ATP-dependent Clp protease ATP-binding subunit ClpX): enables, IPI with UniProtKB:Q9A3A9 PMID:16469700
- CC_3470: enables, IPI with UniProtKB:H7C7G9 PMID:23932593
- parB (Chromosome-partitioning protein ParB): enables, IPI with UniProtKB:Q9A8N4 (occurs in cell pole) PMID:18805088; enables, IPI with UniProtKB:Q9A8N4 (occurs in cell pole) PMID:18805089
- CC_2102: enables, IPI with UniProtKB:V6BMM3 PMID:17937918
- pleC: enables, IPI with UniProtKB:Q45976 PMID:16176121; enables, IPI with UniProtKB:Q9A5I5 PMID:16176121; enables, IPI with UniProtKB:Q45976 PMID:18455986
- CC_1078 (histidine kinase): enables, IPI with UniProtKB:Q9A2T6 PMID:23932593
- CC_3295 (Uncharacterized protein): enables, IPI with UniProtKB:P0CAU2 PMID:16469700
- parD1 (Antitoxin ParD1): enables, IPI with UniProtKB:Q9A9T8 PMID:20143871
- pleD: enables, IPI with UniProtKB:P37894 PMID:16176121; enables, IPI with UniProtKB:Q03228 PMID:16176121; enables, IPI with UniProtKB:P37894 PMID:18455986
- CC_1319: enables, IPI with UniProtKB:P0CAV8 (occurs in cell pole) PMID:18805088; enables, IPI with UniProtKB:P0CAV8 (occurs in cell pole) PMID:18805089

protein homodimerization activity (molecular function, GO:0042803)
- hemF (Oxygen-dependent coproporphyrinogen-III oxidase): enables, ISS
- parD1: enables, IDA PMID:20143871
- phoU (Phosphate-specific transport system accessory protein PhoU homolog): enables, ISS

sequence-specific DNA binding (molecular function, GO:0043565)
- ctrA: enables, IPI with RefSeq:NC_002696.2 PMID:10698954; enables, IPI with RefSeq:NC_011916.1 PMID:12949109; enables, IMP PMID:10698954

transcription cis-regulatory region binding (molecular function, GO:0000976)
- CC_1297: enables, IMP PMID:19096521
- ctrA: enables, IPI with RefSeq:NC_011916.1 PMID:10880436; enables, IPI with RefSeq:NC_011916.1 PMID:11133968; enables, IPI with RefSeq:NC_002696.2 PMID:8548829
- xylR: enables, IMP PMID:17933895

xylonate dehydratase activity (molecular function, GO:0050401)
- xylD: enables, EXP PMID:27102126

cell pole (cellular component, GO:0060187)
- pflI (DUF6468 domain-containing protein): located in, IDA PMID:18165296

cytoplasm (cellular component, GO:0005737)
- CC_0261: located in, ISS
- dnaN (Beta sliding clamp): located in, ISS
- nadB: located in, ISS
- phoU: located in, ISS

cytoplasmic side of plasma membrane (cellular component, GO:0009898)
- timB (DnaJ-related protein timB): located in, IDA PMID:19717453
- timA (Tim44-like protein timA): located in, IDA PMID:19717453

plasma membrane (cellular component, GO:0005886)
- fliX (Flagellar assembly protein FliX): part of, IDA PMID:11260478
- pflI: located in, IDA PMID:18165296

protein-DNA complex (cellular component, GO:0032993)
- CC_1297: part of, IMP PMID:19096521
- ctrA: part of, IPI with RefSeq:NC_002696.2 PMID:10698954; part of, IPI with RefSeq:NC_011916.1 PMID:10880436; part of, IPI with RefSeq:NC_011916.1 PMID:11133968
- xylR: part of, IMP PMID:17933895

L-tryptophan catabolic process (biological process, GO:0006569)
- kynA: involved in, ISS

SOS response (biological process, GO:0009432)
- CC_0140 (Uncharacterized protein YifB): involved in, EXP PMID:18083815
- CC_3036 (HTH LytTR-type domain-containing protein): involved in, EXP PMID:18083815
- relB3 (Antitoxin RelB3): involved in, EXP PMID:18083815
- CC_1531 (Methane oxygenase PmoA): involved in, EXP PMID:18083815
- CC_3424 (VOC domain-containing protein): involved in, EXP PMID:18083815
- CC_3130 (Glutamine synthetase family protein): involved in, EXP PMID:18083815
- uvrA (UvrABC system protein A): involved in, EXP PMID:18083815
- uvrC (UvrABC system protein C): involved in, EXP PMID:18083815
- CC_2433 (Sel1 repeat family protein): involved in, EXP PMID:18083815
- ssb (Single-stranded DNA-binding protein): involved in, EXP PMID:18083815
- CC_1086 (EAL domain-containing protein): involved in, EXP PMID:18083815
- CC_3039 (Dienelactone hydrolase): involved in, EXP PMID:18083815
- CC_1983 (DNA repair protein RecN): involved in, EXP PMID:18083815
- CC_2878 (Uncharacterized protein): involved in, EXP PMID:18083815
- CC_3467 (DNA repair protein MmcB-related protein): involved in, EXP PMID:18083815
- CC_1928 (Inosine/uridine-preferring nucleoside hydrolase domain-containing protein): involved in, EXP PMID:18083815
- CC_0627 (Uncharacterized protein): involved in, EXP PMID:18083815
- ruvC (Crossover junction endodeoxyribonuclease RuvC): involved in, EXP PMID:18083815
- CC_0383 (Uncharacterized protein): involved in, EXP PMID:18083815
- ruvB (Holliday junction branch migration complex subunit RuvB): involved in, EXP PMID:18083815
- CC_3518 (GIY-YIG domain-containing protein): involved in, EXP PMID:18083815
- imuA (Protein ImuA): involved in, EXP PMID:18083815
- CC_2589 (Uncharacterized protein): involved in, EXP PMID:18083815
- recA (Protein RecA): involved in, EXP PMID:18083815
- lexA (LexA repressor): involved in, EXP PMID:18083815
- CC_3225 (histidine kinase): involved in, EXP PMID:18083815
- CC_1665 (Replicative DNA helicase): involved in, EXP PMID:18083815
- CC_1532 (DUF2171 domain-containing protein): involved in, EXP PMID:18083815
- CC_3037 (HTH cro/C1-type domain-containing protein): involved in, EXP PMID:18083815
- CC_3515 (Antitoxin SocA-like Panacea domain-containing protein): involved in, EXP PMID:18083815
- ruvA (Holliday junction branch migration complex subunit RuvA): involved in, EXP PMID:18083815
- CC_2272 (HhH-GPD domain-containing protein): involved in, EXP PMID:18083815
- CC_0382 (DNA-3-methyladenine glycosylase I): involved in, EXP PMID:18083815
- dnaE1 (DNA polymerase III subunit alpha): involved in, EXP PMID:18083815
- CC_1330 (Radical SAM core domain-containing protein): involved in, EXP PMID:18083815
- CC_2332 (Elp3/MiaA/NifB-like radical SAM core domain-containing protein): involved in, EXP PMID:18083815
- relE3 (Toxin RelE3): involved in, EXP PMID:18083815
- CC_2040 (ATP-dependent RNA helicase, DEAD/DEAH family): involved in, EXP PMID:18083815
- CC_3214 (Carbamoyl-phosphate synthase/carboxyl transferase): involved in, EXP PMID:18083815
- parD2 (Orphan antitoxin ParD2): involved in, EXP PMID:18083815
- CC_1927 (Cell division inhibitor SidA): involved in, EXP PMID:18083815; involved in, EXP PMID:21685367
- CC_3038 (Addiction module killer protein): involved in, EXP PMID:18083815
- CC_3356 (KilA-N DNA-binding domain-containing protein): involved in, EXP PMID:18083815

bacterial-type flagellum organization (biological process, GO:0044781)
- pflI: involved in, IMP PMID:18165296

carbohydrate catabolic process (biological process, GO:0016052)
- CC_2812: involved in, IDA PMID:24697546
- CC_0532: involved in, IDA PMID:24697546

establishment of protein localization (biological process, GO:0045184)
- spmX (Lysozyme): involved in, IDA PMID:28246363
- CC_1319: involved in, IDA PMID:28246363

lipid A biosynthetic process (biological process, GO:0009245)
- lpxI: involved in, IGI with UniProtKB:P43341 PMID:20608695

negative regulation of DNA-templated transcription (biological process, GO:0045892)
- CC_1297: involved in, EXP PMID:19096521
- lexA: involved in, EXP PMID:18083815; involved in, EXP PMID:21685367

negative regulation of phosphate metabolic process (biological process, GO:0045936)
- phoU: involved in, ISS

negative regulation of phosphate transmembrane transport (biological process, GO:2000186)
- phoU: involved in, ISS

phosphorelay signal transduction system (biological process, GO:0000160)
- divJ: involved in, IDA PMID:16176121
- CC_0530: involved in, IDA PMID:16176121
- CC_1181: involved in, IDA PMID:16176121
- CC_1182 (Regulatory protein VirG): involved in, IDA PMID:16176121
- pleC: involved in, IDA PMID:16176121
- CC_3743 (DNA-binding response regulator): involved in, IDA PMID:16176121
- pleD: involved in, IDA PMID:16176121

positive regulation of DNA-templated transcription (biological process, GO:0045893)
- lexA: involved in, EXP PMID:18083815

protein heterotetramerization (biological process, GO:0051290)
- parE1: involved in, IDA PMID:20143871
- parD1: involved in, IDA PMID:20143871

thiamine biosynthetic process (biological process, GO:0009228)
- thiC: involved in, IDA PMID:18953358

trans, trans-farnesyl diphosphate biosynthetic process (biological process, GO:0045337)
- CC_2069: involved in, IDA PMID:23493556

Organism: Caulobacter vibrioides CB15
